Oculomotor Nerve Injuries
Homo sapiens, Rat Genome Database disease ontology annotations

Traumatic injuries to the OCULOMOTOR NERVE. This may result in various eye movement dysfunction.

Identifier: DOID:9000106
Synonyms: Cranial Nerve III Injury; Oculomotor Nerve Avulsion; Oculomotor Nerve Avulsions; Oculomotor Nerve Contusion; Oculomotor Nerve Contusions; Oculomotor Nerve Injury
Parent terms: is a third cranial nerve disease; is a Cranial Nerve Injuries
Evidence codes: ISO sequence orthology

Genes annotated directly (1):
- NTRK2 (neurotrophic receptor tyrosine kinase 2): ISO PMID:21456016
